Organism: Homo sapiens
Source: miEAA, GO Annotations indirect mature

microRNAs (39):
hsa-miR-19a-5p hsa-miR-603 hsa-miR-4666a-5p hsa-miR-6798-3p hsa-miR-448 hsa-miR-450b-5p hsa-miR-8485 hsa-miR-600 hsa-miR-23b-3p hsa-miR-641 hsa-miR-624-3p hsa-miR-4457 hsa-miR-3909 hsa-miR-23a-3p hsa-miR-4731-3p hsa-miR-6852-3p hsa-miR-19b-2-5p hsa-miR-548an hsa-miR-1247-5p hsa-miR-6768-3p hsa-miR-1290 hsa-miR-4484 hsa-miR-3617-5p hsa-miR-5689 hsa-miR-3167
hsa-miR-130a-5p hsa-miR-4801 hsa-miR-153-3p hsa-miR-99a-5p hsa-miR-323a-3p hsa-miR-23c hsa-miR-3680-3p hsa-miR-19b-1-5p hsa-miR-507 hsa-miR-4707-3p hsa-miR-557 hsa-miR-876-5p hsa-miR-95-5p hsa-miR-329-5p

microRNA set: G protein-coupled ATP receptor activity (GO:0045031)
